# 15796909-Table1

Organism: Homo sapiens
Source: Harmonizome dataset GeneSigDB Published Gene Signatures
Set type: PubMedID
Association: gene-PubMedID associations by PubMedID of publication reporting gene signature
Measurement: association by data aggregation

Genes (16):
TROAP, HMMR, MYH7, TPX2, NEK2, NUF2, CCN4, BUB1, SH2B3, PTTG1, PATJ, DMAP1, MZT1, CDC25B, KIR2DL4, TCIM

Study: PMID:15796909
Link: http://genesigdb.org/genesigdb/signaturedetail.jsp?signatureId=15796909-Table1
